Organism: Homo sapiens
Source: DisGeNET, all sources
Class: Disease or Syndrome

Score 0.1 to 0.3 (78):
- FAS (Fas cell surface death receptor)
- RERE (arginine-glutamic acid dipeptide repeats)
- BRCA1 (BRCA1 DNA repair associated)
- BRCA2 (BRCA2 DNA repair associated)
- C4A (complement C4A (Chido/Rodgers blood group))
- LYST (lysosomal trafficking regulator)
- CLCN7 (Cl-/H+ antiporter 7)
- CCR1 (C-C motif chemokine receptor 1)
- CTLA4 (cytotoxic T-lymphocyte associated protein 4)
- DNASE1L3 (deoxyribonuclease 1L3)
- ERCC4 (ERCC excision repair 4, endonuclease catalytic subunit)
- EXT1 (exostosin glycosyltransferase 1)
- EXT2 (exostosin glycosyltransferase 2)
- FANCA (FA complementation group A)
- FANCC (FA complementation group C)
- FANCD2 (FA complementation group D2)
- FANCE (FA complementation group E)
- FANCB (FA complementation group B)
- FANCF (FA complementation group F)
- FANCG (FA complementation group G)
- GABRD (gamma-aminobutyric acid type A receptor subunit delta)
- HLA-B (major histocompatibility complex, class I, B)
- HLA-DPA1 (major histocompatibility complex, class II, DP alpha 1)
- HLA-DPB1 (major histocompatibility complex, class II, DP beta 1)
- HMBS (hydroxymethylbilane synthase)
- IDH1 (isocitrate dehydrogenase (NADP(+)) 1)
- IDH2 (isocitrate dehydrogenase (NADP(+)) 2)
- IL10 (interleukin 10)
- IL12A (interleukin 12A)
- LMNA (lamin A/C)
- MEFV (MEFV innate immunity regulator, pyrin)
- MYD88 (MYD88 innate immune signal transduction adaptor)
- NOTCH3 (notch receptor 3)
- NRAS (NRAS proto-oncogene, GTPase)
- PMP22 (peripheral myelin protein 22)
- PRTN3 (proteinase 3)
- PTEN (phosphatase and tensin homolog)
- PTPN11 (protein tyrosine phosphatase non-receptor type 11)
- RAD51 (RAD51 recombinase)
- RAD51C (RAD51 paralog C)
- SALL1 (spalt like transcription factor 1)
- SDHB (succinate dehydrogenase complex iron sulfur subunit B)
- SDHC (succinate dehydrogenase complex subunit C)
- SDHD (succinate dehydrogenase complex subunit D)
- SKI (SKI proto-oncogene)
- SMARCB1 (SWI/SNF related BAF chromatin remodeling complex subunit B1)
- STAT4 (signal transducer and activator of transcription 4)
- TLR4 (toll like receptor 4)
- TNFRSF1A (TNF receptor superfamily member 1A)
- XRCC2 (X-ray repair cross complementing 2)
- KLRC4 (killer cell lectin like receptor C4)
- KCNAB2 (potassium voltage-gated channel subfamily A regulatory beta subunit 2)
- TNFSF11 (TNF superfamily member 11)
- TNFRSF11A (TNF receptor superfamily member 11a)
- TCIRG1 (T cell immune regulator 1, ATPase H+ transporting V0 subunit a3)
- MAD2L2 (mitotic arrest deficient 2 like 2)
- DKK1 (dickkopf Wnt signaling pathway inhibitor 1)
- PTPN22 (protein tyrosine phosphatase non-receptor type 22)
- OSTM1 (osteoclastogenesis associated transmembrane protein 1)
- UBE2T (ubiquitin conjugating enzyme E2 T)
- SNX10 (sorting nexin 10)
- SOST (sclerostin)
- DACT1 (dishevelled binding antagonist of beta catenin 1)
- ERAP1 (endoplasmic reticulum aminopeptidase 1)
- SDHAF2 (succinate dehydrogenase complex assembly factor 2)
- FANCL (FA complementation group L)
- RFWD3 (ring finger and WD repeat domain 3)
- FANCI (FA complementation group I)
- FANCM (FA complementation group M)
- PRDM16 (PR/SET domain 16)
- PALB2 (partner and localizer of BRCA2)
- BRIP1 (BRCA1 interacting DNA helicase 1)
- SLX4 (SLX4 structure-specific endonuclease subunit)
- NLRP3 (NLR family pyrin domain containing 3)
- IL23R (interleukin 23 receptor)
- ESCO2 (establishment of sister chromatid cohesion N-acetyltransferase 2)
- UBAC2 (UBA domain containing 2)
- IL12A-AS1 (IL12A antisense RNA 1)

Score below 0.1, mostly text-mined (3):
- CSF2 (colony stimulating factor 2)
- GYPA (glycophorin A (MNS blood group))
- LAMC2 (laminin subunit gamma 2)

Disease: Cranial nerve palsies
UMLS: C0151311
